Organism: Canis lupus familiaris
Source: Gene Ontology annotations
Aspect: biological process
Evidence codes: IEA electronic annotation

Genes annotated directly (1):
- MEIOC (meiosis specific with coiled-coil domain): involved in, IEA

GO term: germline cell cycle switching, mitotic to meiotic cell cycle
The process in which a germline cell switches cell cycle mode from mitotic to meiotic division.
Identifier: GO:0051729
Synonyms: germline conversion to meiotic cell cycle; germline entry into meiotic cell cycle; germline initiation of meiotic cell cycle
Parent terms: is a cell cycle switching, mitotic to meiotic cell cycle
